Organism: Mus musculus
Source: miEAA, miRTarBase mature

microRNAs (1):
mmu-miR-124-3p

microRNA set: Abhd4
